# MP_SHORTENED_CIRCADIAN_BEHAVIOR_PERIOD

Organism: Mus musculus
Source: MSigDB 2026.2.Mm, Mammalian Phenotype Ontology

decrease in the cycle length of a behavior expressed when exposed to constant conditions without temporal cues

Members (25):
Adcyap1, Adcyap1r1, Ankfn1, Cry1, Csnk1e, Dbp, Fbxl21, Gpr176, Maged1, Ncam1, Ncor1, Nono, Nr1d1, Nr2f6, Opn4, Per1, Per2, Per3, Pou4f2, Rab3a, Rasd1, Syt10, Vgf, Vip, Zfhx3

Exact source: MP:0020470
